cyanide catabolic process
Aspergillus nidulans FGSC A4, Gene Ontology annotations

The chemical reactions and pathways resulting in the breakdown of cyanide, NC-, the anion of hydrocyanic acid. Cyanide is a potent inhibitor of respiration.

Identifier: GO:0019500
Synonyms: cyanide breakdown; cyanide catabolism; cyanide degradation
Parent terms: is a catabolic process; is a cyanide metabolic process
Aspect: biological process
Evidence codes: IDA direct assay; IEA electronic annotation

Genes annotated directly (1):
- ANIA_11114 (carbon-nitrogen hydrolase family protein): acts upstream of or within, IDA PMID:18587571 | involved in, IEA
